PMC8375304-Table 5.XLSX-Reactome up-regulated-Unnamed 11
Homo sapiens, Enrichr library Rummagene signatures

Study: PMC8375304
Set type: gene sets mined from supplementary tables of open-access papers
Resource: https://rummagene.com/

Labelled up (19):
- AKR1B1 (aldo-keto reductase family 1 member B)
- ALB (albumin)
- CCT4 (chaperonin containing TCP1 subunit 4)
- CCT5 (chaperonin containing TCP1 subunit 5)
- CCT8 (chaperonin containing TCP1 subunit 8)
- CETN2 (centrin 2)
- DYNLL1 (dynein light chain LC8-type 1)
- GC (GC vitamin D binding protein)
- H2BC13 (H2B clustered histone 13)
- HMGB1 (high mobility group box 1)
- MYH10 (myosin heavy chain 10)
- RPL8 (ribosomal protein L8)
- RPLP0 (ribosomal protein lateral stalk subunit P0)
- RPLP0P6 (ribosomal protein lateral stalk subunit P0 pseudogene 6)
- RPSA (ribosomal protein SA)
- RPSA2 (ribosomal protein SA 2)
- SCN2A (sodium voltage-gated channel alpha subunit 2)
- TUBB4B (tubulin beta 4B class IVb)
- YWHAG (tyrosine 3-monooxygenase/tryptophan 5-monooxygenase activation protein gamma)
